Organism: Homo sapiens
Source: DisGeNET, all sources
Class: Congenital Abnormality

Score below 0.1, mostly text-mined (7):
- BRAF (B-Raf proto-oncogene, serine/threonine kinase)
- POMC (proopiomelanocortin)
- CTNNB1 (catenin beta 1)
- LIF (LIF interleukin 6 family cytokine)
- EPCAM (epithelial cell adhesion molecule)
- NKX2-1 (NK2 homeobox 1)
- CLDN1 (claudin 1)

Disease: Rathke Cleft Cysts
UMLS: C0752244
